# CHEMBL265859

Organism: Homo sapiens
Source: DSigDB
Evidence: Therapeutic Target Database

Inhibitor (4):
- AVPR1A (arginine vasopressin receptor 1A)
- AVPR1B (arginine vasopressin receptor 1B)
- AVPR2 (arginine vasopressin receptor 2)
- OXTR (oxytocin receptor)
